# isochorismate synthase activity

Organism: Pseudomonas aeruginosa PAO1
Source: Gene Ontology annotations
Aspect: molecular function
Evidence codes: IBA biological aspect of ancestor; IDA direct assay; IEA electronic annotation

Catalysis of the reaction: chorismate = isochorismate.

Genes annotated directly (1):
- pchA (salicylate biosynthesis isochorismate synthase): enables, IDA PMID:12624097; IEA; IBA

Identifier: GO:0008909
Synonyms: isochorismate mutase activity
Parent terms: is a intramolecular hydroxytransferase activity
